hsa-miR-329
Homo sapiens, Harmonizome dataset TargetScan Predicted Conserved microRNA Targets

Link: http://www.targetscan.org/cgi-bin/targetscan/vert_70/targetscan.cgi?mirg=hsa-miR-329
Set type: microRNA
Association: target gene-microRNA associations predicted using conserved miRNA seed sequences
Measurement: association by computational motif search

Genes (314):
SOCS6, KRIT1, SUGP2, RTL5, VSX2, TSTD3P, RPE, TRIM33, KDM5C, CSNK1G3, INHBB, LHX9, PTPN1, SSH1, ERH, STAG3L4, TOR3A, SLC6A6, CCDC71L, PCGF3, SHB, PTBP2, PCDHA10, NPNT, PCDHA9,
IRF2BPL, PCDHA8, PCDHA5, PCDHA4, PCDHA7, PCDHA13, PCDHA12, PCDHA11, PCDHA2, PCDHAC1, SPCS2, PCDHAC2, PPFIA4, PCDHA6, E2F1, FXR2, PCDHA1, PCDHA3, WDR82, BCL7A, ARL4A, DUSP10, THRA, PRR7, VAMP7,
TOB2, ZBTB18, BLCAP, PTPRG, AKAP1, SLC26A2, MICAL3, SLC39A10, GIGYF1, KCNC1, CLTB, WAPL, TMEM245, SSX2IP, RBM39, RABEP1, TMEM178B, CAPZB, TXLNA, IGDCC3, ZC3H10, ZFHX4, ATXN1, BMPR2, SRGAP3,
CRY2, ZDHHC5, SOX17, AHNAK, CRMP1, PAM, ITPR1, HSPA5, ZZZ3, PLAA, CPA4, CUL2, TIPE3, H3-3B, RABGAP1, ARHGEF10L, BAHCC1, DLGAP4, FAM219A, WNT3, KCNS2, SOCS7, NDUFAF3, OPCML, CDKN2D,
ADAMTS4, DPYSL3, SYNGAP1, PGAP1, GRB2, VANGL2, CDC73, RBPMS, ARK2C, WIPF2, SMAD2, CELF6, CHRDL1, GABRB2, OLA1, NAA15, PDS5A, DENND5B, LBH, NHS, RIMBP2, CSRNP3, SEC63, UBR3, RNF214,
PHB1, LHFPL3, TNRC6B, ZYG11B, PRR30, DCX, NAV3, PRKCA, PDE4DIP, LMO2, UNC45B, SNRK, PRUNE2, SIN3A, TSHZ2, GAS7, RAI1, GRIK2, ALKBH5, PDE10A, USF2, RNF216, SLC8A1, TBC1D9, RGMB,
LRAT, MYCL, CASZ1, FBXO45, RAB1A, POU2F1, BRWD3, ERI3, TENT4B, TRERF1, SP4, CHD5, TCF7L1, CNTN3, ZER1, KDELR2, TBX5, PHAF1, NOG, EDA, BAIAP3, SPEN, ERC2, HOXC10, NLGN2,
TP53INP2, PDE3A, UQCC1, SMARCAD1, FAXC, MTUS2, DAPK1, VAPA, RNF139, FOXI2, MAPRE1, DPYSL2, CSNK2A1, NSG1, PTPN9, PCGF2, PHF21A, KCMF1, LLGL1, ZBTB39, MON2, PAPPA, IKZF2, AGAP3, TMEM79,
KCNC4, GRIPAP1, ARL8A, PCSK2, FBN1, SSR1, SGCD, KMT2D, FOXK1, ABCA12, ANKRD17, SH3GL2, STAMBP, HNRNPA2B1, WDR77, UNK, PTPRJ, GNB4, PRR12, PMEPA1, PRDM11, DYRK2, ADCY9, PDE4D, IPO5,
WNT1, SERBP1, EFR3B, SLF2, FAM120A, CBX1, CBX3, ANKRD52, ITGB3, CEP350, CASK, TTC7A, KLF12, MGAT3, MED14, TARDBP, CCDC85A, CTNND1, C1orf216, LMX1A, USP9X, KCTD11, KHNYN, ATP6V1C1, MYLK,
APBA2, GALNT17, CPEB4, DCUN1D3, CACNA1B, L1CAM, ADAM9, EYA3, CHST15, PDE5A, CNOT6L, MATR3, ZXDC, MEGF10, HOXA3, ZFX, PRDM16, NCOA1, DOK6, ZC3H7B, TMEM201, PEA15, PRPF40A, DPYSL5, SLC23A2,
PPARGC1B, SYNRG, SRGAP1, PPP2R2C, ULK2, ZCCHC24, TLN2, NUMBL, JDP2, LARP4B, KPNA4, PHIP, NOS1AP, B4GALT5, THRB, RAB6B, ZNRF1, DNAJC5, ADRA2B, ESRRG, INO80D, HIPK1, GATAD2A, PAX2, RBM33,
N4BP3, MTSS2, BCL11B, PALM2AKAP2, MCF2L, PLCXD3, FOXN3, BMF, SLC5A3, ONECUT2, AKT2, ARHGAP35, SP1, BTBD3
